# FOXK2 (forkhead box K2)

Organism: Homo sapiens
Source: ChEA3 tissue library, muscle
Content: genes co-expressed with the factor in samples of this tissue

Co-expressed genes (300):
NEURL4, RCC1L, GPS2, PINK1, AK1, USP10, CAPN3, MRPS2, TBC1D14, FAM53C, R3HDM2, PCBP1, RP11-291L22.9, EIF4ENIF1, KDM8, ARIH2, ZBED1, POLDIP2, RELT, RNF166, MRPL46, WFIKKN2, TSSK1A, MAFA, GPR146,
RNF126, NSFL1C, PDPK1, WDR24, CCM2L, ACOT6, OPLAH, FBXO31, TIRAP, FTCDNL1, KIAA0040, PPP2R2D, RITA1, RP11-574E24.3, YPEL3, PDPR, HOXA6, PABPC4, TMEM184A, HOXA7, MRLN, RPTOR, NRG2, SLC37A4, NFATC3,
GFER, GOLGA7B, WDTC1, PRR34, MANEAL, NCK2, RGP1, ATP13A5, VPS51, ZNF839, MAN2A2, JAG2, NANOS1, SPAAR, INCA1, OR8T1P, THTPA, PLEKHM2, SULT1A4, GFOD3P, PELI3, FKBP4, NDRG2, ABHD16A, RP11-702H23.2,
GRIP2, SYNGR2, DRC11L, TMEM265, ACR, NAA60, DCUN1D2, STUB1, SLC38A3, HOXA10, NINJ2, AP002884.2, C1QTNF9, E2F4, BAG3, CHTOP, PIK3R6, SYNM, RP11-274B21.2, PTCHD3P1, C10orf143, ZNF205, RP4-803A2.2, ZNF316, AC131097.4,
DGAT1, HOXA9, RP11-141C7.2, UBOX5, MT1X, BEND7, AGAP5, HSF1, KCNE2, NCBP2L, GCSHP3, C6orf47, RP11-613H2.1, RP11-505K9.4, MCM3AP, PPP1R2, ZNF747, ADSL, GRTP1, TMEM201, PLA2G15, RP11-96L14.7, RP11-6L6.2, CPO, CCNQ,
HCG27, AC093063.2, CCDC192, RP11-795F19.5, NRN1L, ANKRD40, STK40, SPDYE18, RP11-213G2.1, PDPK2P, SIGLEC6, CAMTA2, RP11-506K19.1, ENPP7P2, TPPP2, MUC22, AC005255.5, GRIFIN, SERGEF, VPS52, THAP3, CSPG4P13, RP11-1277A3.2, ACKR5, RP11-96C23.11,
MSH5-SAPCD1, RP11-204M4.2, TDH, RP11-746M1.8, ARMC5, PAIP2, RP11-574K11.31, OGFOD2, TUBA4A, EPS15L1, RP11-486O13.5, GCSHP5, RNASE7, LILRA3, RAB1B, RP5-1061H20.3, XXBAC-BPG181B23.6, POLR3E, AP000347.4, VIPR2, RPS6KB2, SPDYE15, BP-2171C21.2, ZFP92, ACSM5,
HSFY2, RP11-113K21.3, VXN, LINC00674, MISFA, CLUH, DEXI, SMIM2, VPS11, SFTA2, CYP4F25P, KLC2, TADA2B, ZNF593, TMEM61, ZNF592, RP11-50E11.2, RP11-1221G12.2, HLA-DRB6, GLUD1P3, AC130709.1, RP11-73B2.6, RAB28P5, RP11-236F9.2, OR5BK1P,
RP11-322E11.6, SLC45A4, OR5BT1P, TTC36, TRGV4, RNF2P1, RP11-131M6.1, RP11-15B24.3, LGALS9, ASCL5, TRDC, ZFAT, SPDYE12, ZSWIM9, PGBD4P3, KRTAP5-2, MAGEB17, RP11-123K3.4, ZRANB1, GJB4, SLC47A1, FAM187B2P, GHRL, DDN, ALX3,
RP11-553K23.2, AC243587.1, HMGN2P5, CTDNEP1, SRD5A2, RP11-69H7.2, SIGLEC22P, TRGV2, GRAMD1A, SKOR1, HOXA4, C20orf204, SASH3, RNASE2, ZNF710, C11orf97, FAM238A, RP11-100G15.12, NUDT3, KIF28P, RP11-1223D19.2, CYP4A26P, UOX, RP11-433C9.3, RP3-465N24.5,
RP11-402G3.5, AGAP10P, MRPL35P3, SAA2-SAA4, ZNRF2P2, RP11-84A14.6, TEX12, CTD-2285G11.1, AC027682.1, POLRMT, CTC-479C5.6, TMEM247, REG3A, CPLX3, LMAN1L, SNX18P26, GLUD1P6, CEACAM20, VWA7, IGHE, GS1-600G8.4, AC025263.3, MS4A15, RP11-322N21.2, OR5H5P,
RP11-343C2.7, FAM25A, MLYCD, PPP1R2P1, RNF186, RP11-262H14.11, TIMM23B, ANTXRLP1, RP5-937E21.8, AC004381.8, HOXA3, TRGV3, RP11-274B21.12, RP11-343C2.9, CYP4F2, SNX18P2, PDZK1P1, RP11-440I14.4, DENND4B, TCL1B, AGAP13P, RP11-81A22.5, HOXD3, GIMD1, VPS4A
